Organism: Homo sapiens
Source: ChEA3 tissue library, liver
Content: genes co-expressed with the factor in samples of this tissue

Co-expressed genes (300):
EPS15 DCP2 NPAT CCP110 OPA1 BRCA2 NUDT21 KNL1 BACH1 KIF20B CLCN3 MIS18BP1 ZGRF1 PLK4 SENP1 BRIP1 ATP11B AFG2A FOXN2 TPP2 USP37 TMPO DCUN1D1 MORC3 CEP192
USP15 HAUS6 STRN MMS22L ZNF175 TMED8 HLTF XPO4 PDS5B FANCB CENPI TRIM33 RBM27 RIF1 MPHOSPH9 SP4 RBL1 FBXO5 MTREX ACAP2 MOB1B ARMC8 SMARCAD1 CENPU ZNF451
CEP57L1 USP24 AC004381.6 LBR USP32 HIPK1 INTS2 BLM POLQ NEDD1 SMC2 KIF24 LRBA XK TBC1D23 H2BC9 SRBD1 USP33 KIF18A RO60 PPIP5K2 PDS5A JAK2 GAPVD1 CENPE
RANBP2 GAB1 ATP6V0A2 OSBPL8 ASPM JARID2 NAA15 ZBTB34 IPO11 AGTPBP1 PARPBP MIER1 CDC27 UBR1 ST8SIA6 KIF11 DCLRE1A PHF6 SPAST ARHGAP19 KIAA1586 RAPGEF6 WAPL BMP2K WDHD1
CENPC PIKFYVE NBAS DEK DBF4 ICE2 NUP153 MAPK14 YOD1 CDCA2 ZNF148 RLIM GAB3 VRK1 SENP6 ATM KIF14 RAPGEF2 SRSF10 VCPIP1 NUP58 GCSAML CKAP5 PPP1R12A TASOR
KNTC1 CKAP2 SMCHD1 TGS1 CENPK AP4E1 FNIP1 MRE11 ATAD2B ITGA4 ALG10B NUP50 AGPAT5 CEP120 CEP295 G3BP1 KIF15 CLCN4 CEP97 ZNF850 NEIL3 SCYL2 CPSF2 RHOT1 ARL5A
ABCE1 SUZ12 G2E3 RICTOR ERBIN NEK1 H1-4 THUMPD1 RMND5A STIL ARHGAP11A SMARCA5 PPAT DPRXP1 H1-3 ZNF678 RNF138 EPB41 FANCM LTN1 HBBP1 PRMT3 CARNMT1 MATR3 CIP2A
LCOR VPS13A TAF1B MCM10 SMC5 SLC25A40 BARD1 DPY19L2P1 SUV39H2 TAL1 TAF4B RBM15 TTK H2BC27P PAQR3 H2AC21 H1-5 ESCO2 DHX9 PTAR1 PIP5K1B CEP135 ABRAXAS1 ERI1 SLMAP
BTK DNM1L SHOC2 XPO1 LRRCC1 DMXL1 FANCI FRYL SP3 PCM1 SSX2IP MPP1 DCLRE1B RP4-814D15.1 H1-2 ANAPC1 ZBTB11 APC CENPF CEP44 TFRC RNGTT CHD1 BRCA1 HMMR
TXNDC16 FUBP1 H2BC14 ASF1A NCBP1 GMPS USP1 HMGB1 PDIK1L DDX6 GSTCD CD36 STAP1 NCAPG TOPBP1 ORC1 XRN1 HBS1L DEPDC1 POLR2M SASS6 CCDC144CP VPS13C BTRC ABCC4
TOP2A TOP2B SPN ZNF207 SLF1 TAFA2 RB1 ANKRD27 ZNF121 SENP7 RMI1 CEP128 NUP43 H2BC12 REST RNF144A ALS2 MFHAS1 U2SURP NEMP1 WDR76 DLGAP5 ANK1 AMMECR1 LMO2
DCAF16 TMPPE RP11-575G13.2 TRPM7 MLC1 SCAF8 SGO2 RNF6 KIAA1143 HELLS LRPPRC CEP76 CTDSPL2 ZNF24 MDN1 ERI2 RP11-474L11.5 MGA BNIP3L TAS2R19 POLE2 RHAG AUNIP GPR52 TADA2A

Transcription factor: LIN54 (lin-54 DREAM MuvB core complex component)
